PMC4858740-ncomms11473-s2.xls-HAdV-B55 CR1a Library 2-Hit Name MINK1
Homo sapiens, Enrichr library Rummagene kinases

Study: PMC4858740
Set type: gene sets mined from supplementary tables of open-access papers
Resource: https://rummagene.com/

Genes (1111):
A2M, ACE2, ACRV1, ACVR1, ACVR1B, ACVR1C, ACVRL1, ADAM10, ADAM11, ADAM12, ADAM15, ADAMTSL5, ADCYAP1, ADM, AFM, AGER, AGR2, AGR3, AHSG, ALB, ALCAM, AMBN, AMBP, AMD1, AMIGO2,
AMY1A, AMY1B, AMY1C, AMY2A, AMY2B, ANG, ANGPTL2, ANGPTL3, ANTXR1, APCDD1, APCS, APLP1, APOA1, APOA2, APOA4, APOC1, APOC2, APOE, APOF, APOH, APP, AREG, ARMH4, ART3, ART4,
ART5, ASAH1, ASGR1, ASGR2, ASIP, ASPN, ASTL, ATP1B1, AXL, AZGP1, BAMBI, BCAM, BCHE, BDNF, BGLAP, BGN, BMP10, BMP15, BMPR1A, BMPR1B, BMPR2, BOLA1, BPI, BPIFB1, BPIFB2,
BST1, BST2, BTD, BTLA, BTN1A1, C1QA, C1QB, C1QTNF3, C1QTNF9, C1QTNF9B, C1R, C1S, C3, C7, C8G, CA11, CA12, CA14, CA4, CA6, CADM2, CALU, CAMP, CBLN2, CCDC126,
CCDC134, CCDC47, CCDC80, CCK, CCL17, CCL18, CCL19, CCL2, CCL20, CCL21, CCL22, CCL26, CCL27, CCL28, CCL3, CCL3L1, CCL3L3, CCL4, CCL4L1, CCL4L2, CCL5, CCL8, CCN1, CCN2, CCN4,
CD164, CD180, CD1D, CD200, CD200R1, CD200R1L, CD207, CD24, CD274, CD300E, CD300LB, CD300LG, CD302, CD33, CD3D, CD3E, CD3G, CD4, CD44, CD46, CD47, CD48, CD5, CD52, CD55,
CD59, CD5L, CD68, CD69, CD72, CD79B, CD86, CD8A, CD8B, CD8B2, CD93, CD96, CD99, CD99L2, CDCP1, CDH1, CDH11, CDH12, CDH13, CDH16, CDH17, CDH18, CDH20, CDH24, CDH3,
CDH4, CDH5, CDH6, CDH8, CDH9, CDHR1, CDHR2, CDON, CDSN, CEACAM1, CEACAM20, CEACAM21, CEACAM3, CEACAM4, CEACAM5, CEACAM6, CEACAM7, CELA2A, CELA2B, CELA3A, CELA3B, CFB, CFHR1, CFHR2, CFHR3,
CFHR4, CFI, CGB1, CGB2, CGB3, CGB5, CGB7, CGB8, CHAD, CHGB, CHI3L1, CHIA, CHIT1, CHL1, CLEC10A, CLEC12A, CLEC12B, CLEC2D, CLEC2L, CLEC3B, CLEC4A, CLEC4D, CLEC4E, CLEC5A, CLEC7A,
CLEC9A, CLPS, CLTRN, CNDP1, CNMD, CNTN2, CNTN3, CNTN5, CNTN6, CNTNAP2, CNTNAP4, CNTNAP5, COCH, COL15A1, COL1A2, COL3A1, COL4A5, COL8A2, COL9A1, COLEC10, COLEC11, COMP, CPA1, CPA2, CPA4,
CPB1, CPB2, CPQ, CR2, CRB1, CRHBP, CRISPLD2, CRP, CSF1, CSF1R, CSF2, CSF2RA, CSF2RB, CSF3, CSF3R, CSH1, CSH2, CSHL1, CSN2, CSN3, CSPG5, CST5, CST6, CST7, CTRB1,
CTRB2, CTRC, CTRL, CXCL1, CXCL10, CXCL11, CXCL12, CXCL16, CXCL2, CXCL3, CXCL5, CXCL6, CXCL9, CYTL1, CYYR1, DAG1, DCC, DCN, DCT, DDR2, DEFA5, DEFB105A, DEFB105B, DEFB106A, DEFB106B,
DEFB110, DEFB113, DEFB118, DEFB119, DEFB136, DEFB4A, DEFB4B, DHH, DKK2, DKK4, DKKL1, DLK1, DLL4, DPP4, DPP6, DRAXIN, DSC1, DSC2, DSCAM, DSG1, DSG2, DSG4, ECE1, ECM1, EDAR,
EDDM3A, EDDM3B, EDIL3, EDN2, EDN3, EFNA3, EGF, EGFLAM, EGFR, ELN, EMB, EMCN, ENDOU, ENPEP, ENPP5, ENPP6, ENTREP1, EOGT, EPCAM, EPHA2, EPHA3, EPHA4, EPHA5, EPHA6, EPHB1,
EPHB2, EPHB3, EPHB4, EPO, EQTN, EREG, ESYT3, F10, F11, F9, FAM171A1, FAM171B, FAM187B, FAM209A, FAM209B, FAM234B, FAM3B, FAM3D, FAS, FASLG, FCAMR, FCER2, FCGR2A, FCGR2B, FCGR2C,
FCGR3A, FCGR3B, FCN1, FCN2, FCRL6, FETUB, FGF1, FGF10, FGF12, FGF13, FGF17, FGF18, FGF6, FGF9, FGFBP1, FGFBP3, FGFR1, FGFR2, FGFR3, FGL1, FIBCD1, FLRT2, FLT1, FLT3LG, FLT4,
FNDC4, FOLR1, FOLR2, FOLR3, FRZB, FSHB, FST, FSTL1, FSTL5, FXYD4, FXYD5, GAL, GALP, GDF15, GDF5, GDF9, GFRA1, GFRAL, GGT1, GGT2P, GGT3P, GGTLC1, GGTLC2, GGTLC3, GH1,
GH2, GINM1, GKN2, GLMP, GP1BA, GPC2, GPC3, GPC6, GPHA2, GPIHBP1, GPLD1, GPR15LG, GPX7, GREM1, GREM2, GRN, GUCA2A, GUCA2B, GUCY2C, GYPA, GYPB, GYPC, GYPE, GZMA, HAPLN4,
HAVCR1, HBEGF, HEPACAM, HEPACAM2, HFE, HGF, HHIP, HJV, HP, HPR, HRG, HTRA3, HTRA4, HYAL1, HYAL2, IBSP, ICAM2, ICOSLG, IFI30, IFNA1, IFNA10, IFNA13, IFNA14, IFNA16, IFNA17,
IFNA2, IFNA21, IFNA4, IFNA5, IFNA6, IFNA7, IFNA8, IFNAR1, IFNAR2, IFNB1, IFNG, IFNGR2, IFNL1, IFNL2, IFNL3, IGDCC3, IGF1, IGF2, IGFBP1, IGFBP6, IGFL2, IGFL3, IGFL4, IGFLR1, IGSF8,
IL10RA, IL11, IL12B, IL15, IL17B, IL17C, IL17F, IL17RB, IL17RD, IL18, IL18BP, IL18R1, IL18RAP, IL1A, IL1B, IL1R1, IL1RAP, IL1RAPL1, IL1RAPL2, IL2, IL21, IL23R, IL24, IL25, IL3,
IL33, IL36A, IL36G, IL36R, IL36RN, IL38, IL4, IL4R, IL5, IL6, IL6ST, IL7, IL9, ILDR2, INHBC, INSL3, INSRR, ISLR2, ISM2, ITFG1, ITGA5, ITGB6, ITIH1, ITM2A, ITM2B,
ITM2C, IZUMO4, JAG1, JAM2, JAM3, KDR, KERA, KIAA0319L, KIR2DL1, KIR2DL2, KIR2DL3, KIR2DL4, KIR2DL5A, KIR2DL5B, KIR2DP1, KIR2DS1, KIR2DS2, KIR2DS3, KIR2DS4, KIR2DS5, KIR3DL1, KIR3DL2, KIR3DL3, KIR3DP1, KIR3DS1,
KIRREL1, KIRREL2, KIRREL3, KISS1, KIT, KITLG, KLK1, KLK10, KLK13, KLK4, KLK5, KLK6, KLK7, KLK9, KLRB1, KLRC1, KLRC2, KLRC4, KLRC4-KLRK1, KLRD1, KLRG1, KLRK1, KNG1, L1CAM, LAIR1,
LAIR2, LAMP3, LAMP5, LAYN, LBP, LCAT, LCTL, LDLR, LDLRAD3, LEFTY1, LEFTY2, LEPR, LHB, LIF, LIFR, LILRA1, LILRA2, LILRA3, LILRA4, LILRA5, LILRA6, LILRB1, LILRB2, LILRB5, LINGO2,
LIPG, LIPH, LOXL2, LPL, LRFN2, LRFN5, LRG1, LRIG1, LRIG2, LRPAP1, LRRC15, LRRC19, LRRC25, LRRC3, LRRC32, LRRC37A, LRRC37A2, LRRC37A3, LRRC37B, LRRC4, LRRC4C, LRRC52, LRRN4, LRRTM2, LRRTM3,
LRRTM4, LRTM1, LRTM2, LSR, LTA, LTBR, LUM, LY6G6F, LY6H, LY6K, LY86, LY9, LYG2, LYPD6B, LYSMD3, LYVE1, LYZ, LYZL1, LYZL2, LYZL4, LYZL6, MAG, MAGEA10, MAGEA11, MAGEA3,
MAGEA4, MAGEA6, MAGEA8, MAGEA9, MAGEA9B, MANF, MANSC1, MBL2, MCAM, MCEMP1, MDGA2, MEGF10, MELTF, MEP1A, MEP1B, MESD, MFAP3, MFGE8, MFRP, MIA, MICA, MICB, MICOS10-NBL1, MIEF2, MILR1,
MME, MMP1, MMP10, MMP12, MMP13, MMP15, MMP16, MMP2, MMP20, MMP7, MMP8, MMP9, MPIG6B, MPL, MSANTD3-TMEFF1, MSLN, MSMB, MSR1, MSRA, MSTN, MUC15, MYOC, NAALAD2, NAPSA, NBL1,
NCAM1, NCAM2, NCR1, NCSTN, NDP, NELL1, NELL2, NETO1, NETO2, NFASC, NGF, NGFR, NID2, NLGN1, NMU, NOG, NPDC1, NPHS1, NPPB, NPY, NRCAM, NRG4, NRP2, NRXN1, NT5E,
NTF3, NTF4, NTN1, NTNG1, NTNG2, NTRK1, NTRK2, NTRK3, NTS, NXPH1, NXPH2, NXPH4, OBP2A, OBP2B, ODAM, ODAPH, OGN, OLFM3, OMD, OOSP2, OPCML, ORM1, ORM2, OSM, OSMR,
OTOL1, OTOR, PATE1, PCDH10, PCDH11X, PCDH11Y, PCDH12, PCDH17, PCDH18, PCDH19, PCDH9, PCDHB1, PCDHB10, PCDHB14, PCDHB4, PCDHB9, PCDHGA11, PCOLCE, PDCD1LG2, PDGFA, PDGFC, PDGFD, PDGFRL, PDYN, PECAM1,
PENK, PF4, PF4V1, PGA3, PGA4, PGA5, PGC, PGF, PIANP, PIGR, PIP, PLA2G12A, PLA2G12B, PLA2G15, PLA2G1B, PLA2G2A, PLA2G2D, PLA2G2E, PLA2G7, PLAC9, PLAT, PLAU, PLAUR, PLB1, PLG,
PLVAP, PLXDC1, PLXDC2, PLXNB2, PMCH, PMCHL1, PMCHL2, PMEL, PNLIP, PNLIPRP2, PODXL, PON1, POSTN, PRADC1, PRAP1, PRELP, PRG2, PRL, PRLR, PRND, PRNP, PROCR, PROK1, PROS1, PRRG3,
PRRG4, PRSS1, PRSS2, PRSS3, PRSS37, PRSS3P2, PRSS55, PRSS58, PRSS8, PRTG, PRTN3, PSG1, PSG3, PSG4, PSG6, PSG7, PSG8, PSG9, PTGDS, PTGFRN, PTH, PTHLH, PTK7, PTPRA, PTPRG,
PTPRH, PTPRK, PTPRM, PTPRO, PTPRR, PTPRT, PVRIG, PYY, PYY3, QPCT, QRFP, RAET1E, RAET1G, RAET1L, RARRES1, RARRES2, RBP4, RECK, REG3G, REG4, RELT, RET, RGMB, RLN3, ROBO1,
ROBO2, ROBO4, ROR1, ROR2, RSPO3, SAA1, SAA2, SAA4, SCARB1, SCGB1C1, SCGB1C2, SCGB2A1, SCGB2A2, SCGB3A1, SCGB3A2, SCN3B, SCN4B, SCPEP1, SCT, SDC1, SDC2, SDC4, SECTM1, SELE, SELL,
SELP, SELPLG, SEMA3C, SEMA3E, SEMA3F, SEMA3G, SEMA4A, SEMA4D, SEMA4G, SEMA5A, SEMA6A, SEMA6B, SEMA6C, SEMA6D, SEMG1, SEMG2, SERPINA1, SERPINA12, SERPINA6, SERPINA7, SERPINB2, SERPINC1, SERPIND1, SERPINE2, SERPINF1,
SERPINF2, SERPING1, SERPINI2, SFRP1, SFRP4, SFTPA1, SFTPA2, SGCA, SHISA3, SHISA4, SIGLEC10, SIGLEC11, SIGLEC14, SIGLEC15, SIGLEC16, SIGLEC5, SIGLEC6, SIRPA, SIRPB1, SIRPD, SIRPG, SLITRK3, SLITRK4, SLITRK5, SLITRK6,
SLPI, SLURP1, SMIM14, SMIM8, SMOC1, SMOC2, SMR3A, SMR3B, SOST, SOSTDC1, SPACA1, SPACA3, SPACA5, SPACA5B, SPARC, SPARCL1, SPINK1, SPINK14, SPINK2, SPINK7, SPINT2, SPN, SPOCK1, SPON1, SPP1,
SPX, SRGN, SST, SUSD2, SUSD4, TAC1, TAFA1, TAFA2, TAFA3, TAFA4, TAFA5, TARM1, TCP11, TCTN2, TECTB, TEX101, TEX264, TF, TFF2, TFPI2, TFRC, TGFA, TGFB2, TGFB3, TGFBI,
TGFBR1, TGFBR3, TGOLN2, THBS4, THY1, TIMD4, TIMP2, TIMP4, TLR1, TLR2, TLR3, TMEFF1, TMEM108, TMEM123, TMEM130, TMEM132D, TMEM154, TMEM167A, TMEM190, TMEM207, TMIE, TMPRSS11D, TMPRSS11F, TMX4, TNFAIP6,
TNFRSF10A, TNFRSF10B, TNFRSF10C, TNFRSF10D, TNFRSF11A, TNFRSF12A, TNFRSF1A, TNFRSF21, TNFRSF9, TNFSF14, TNFSF15, TNFSF18, TNFSF8, TNFSF9, TPBG, TPSAB1, TPSB2, TREM1, TREML2, TRH, TSLP, TTR, TWSG1, TYRP1, UCN2,
ULBP1, ULBP2, ULBP3, UNC5C, UNC5D, UPK3BL1, UTS2, UTS2B, VCAN, VEGFA, VEGFB, VEGFC, VIT, VLDLR, VMO1, VNN1, VSIG1, VSIG10, VSIR, VSTM2A, VSTM2L, VTCN1, VTN, VWC2, WBP1,
WFDC10A, WFDC10B, WFDC11, WFDC12, WFDC2, WFIKKN2, XCL1, XCL2, XPNPEP2, XXYLT1, ZPLD1
